ARCN1 (Homo sapiens): relations recorded in curated interaction databases

ARCN1 interacts with ACE2 (BioGRID) [PMID 36057605]; ACLY (BioGRID) [PMID 35831314]; ACO2 (BioGRID) [PMID 31536960]; ACTG1 (BioGRID) [PMID 35831314]; AGR2 (BioGRID) [PMID 30575818]; AHCY (BioGRID) [PMID 35831314]; AKAP12 (BioGRID) [PMID 35831314]; ALK (IntAct/BioGRID) [PMID 35384245]; APP (BioGRID) [PMID 21832049]; ARF1 (BioGRID) [PMID 35844135]; ARF3 (BioGRID) [PMID 35844135]; ARF4 (BioGRID) [PMID 35844135]; ARF5 (BioGRID) [PMID 35844135]; ARF6 (BioGRID) [PMID 35844135]; ARHGEF10L (IntAct/BioGRID) [PMID 32203420]; ARL1 (BioGRID) [PMID 35844135]; ARMC6 (IntAct/BioGRID) [PMID 26496610]; ATL3 (IntAct/BioGRID) [PMID 26496610]; ATXN3 (BioGRID) [PMID 30455355]; B3GAT1 (BioGRID) [PMID 34079125]; BAP1 (BioGRID) [PMID 34591877, 35446349]; BET1L (HPRD) [PMID 12388752]; BIRC3 (BioGRID) [PMID 30948266]; CAV1 (BioGRID) [PMID 34079125]; CCDC8 (BioGRID) [PMID 24711643].
ARCN1 interacts with CCNF (BioGRID) [PMID 33729478, 36114006]; CD74 (IntAct/BioGRID) [PMID 30833792]; CDC5L (IntAct/BioGRID) [PMID 20467437]; CFTR (IntAct/BioGRID) [PMID 26618866, 31324722, 36012204]; CLEC16A (BioGRID) [PMID 36538041]; CLIC1 (BioGRID) [PMID 31536960]; CLIC4 (BioGRID) [PMID 31536960]; CNDP2 (BioGRID) [PMID 35831314]; CNTROB (IntAct/BioGRID) [PMID 26496610]; COPA (BioGRID/HPRD) [PMID 8940050, 9751720, 12388752, 22863883, 22939629, 26344197 and 1 more]; COPB1 (BIND/IntAct/DIP/BioGRID/HPRD) [PMID 8858162, 8940050, 9482852, 9751720, 10921873, 12388752 and 5 more]; COPB2 (BioGRID/HPRD) [PMID 8940050, 12388752, 14729954, 22939629, 26344197, 35271311 and 1 more]; COPE (BioGRID/HPRD) [PMID 12388752, 22939629, 26344197, 33961781, 35271311]; COPG1 (IntAct/DIP/BioGRID/HPRD) [PMID 8940050, 9751720, 12388752, 14729954, 22802617, 22863883 and 5 more]; COPG2 (BioGRID/HPRD) [PMID 8940050, 12388752, 14729954, 35271311]; COPZ1 (BioGRID) [PMID 22863883, 22939629, 26344197, 33961781, 35271311]; COPZ2 (BioGRID/HPRD) [PMID 8940050, 33961781]; CUL3 (BioGRID) [PMID 35563538]; CYLD (BioGRID) [PMID 31067453]; DDAH1 (BioGRID) [PMID 31536960]; DDB2 (BioGRID) [PMID 22863883]; DDRGK1 (BioGRID) [PMID 32807901]; DDX39B (BioGRID) [PMID 35973989]; DIAPH1 (BioGRID) [PMID 22863883]; DLD (IntAct/BioGRID) [PMID 29128334].
ARCN1 interacts with DRD3 (IntAct/DIP) [PMID 22802617]; DSCAM (IntAct) [PMID 35914814]; EBAG9 (BioGRID) [PMID 34079125]; EFTUD2 (BioGRID) [PMID 28515276]; EGLN3 (BioGRID) [PMID 26972000]; ELOVL5 (BioGRID) [PMID 34079125]; ELP1 (BioGRID) [PMID 35831314]; EMD (BioGRID) [PMID 34079125]; ENO1 (BioGRID) [PMID 31536960]; EP300 (BioGRID) [PMID 33742100]; EPHA5 (IntAct/BioGRID) [PMID 35384245]; EPHA7 (IntAct/BioGRID) [PMID 35384245]; EPHA8 (IntAct/BioGRID) [PMID 35384245]; EPHB6 (IntAct/BioGRID) [PMID 35384245]; ERGIC1 (BioGRID) [PMID 34079125]; ERGIC2 (BioGRID) [PMID 34079125]; ESR1 (BioGRID) [PMID 33731348]; ESR2 (IntAct) [PMID 25604459]; EZH2 (BioGRID) [PMID 36517590]; FAM20C (BioGRID) [PMID 32149426]; FBXO43 (BioGRID) [PMID 34645483]; FBXW7 (BioGRID) [PMID 33658012]; FDX1 (BioGRID) [PMID 31536960]; FEN1 (BioGRID) [PMID 31536960]; FGFR1 (IntAct/BioGRID) [PMID 35384245].
ARCN1 interacts with FLT4 (IntAct/BioGRID) [PMID 35384245]; FOXA1 (BioGRID) [PMID 30572598]; FRK (IntAct/BioGRID) [PMID 32707033]; FZR1 (BioGRID) [PMID 33306668]; GANAB (BioGRID) [PMID 35831314]; GCSH (BioGRID) [PMID 31536960]; GJA1 (BioGRID) [PMID 34079125]; GJD3 (BioGRID) [PMID 34079125]; GLOD4 (BioGRID) [PMID 31536960]; GOLPH3 (BioGRID) [PMID 34473204]; GOLPH3L (BioGRID) [PMID 34473204]; GPI (BioGRID) [PMID 31536960]; GRHPR (BioGRID) [PMID 31536960]; GSK3B (BioGRID) [PMID 30711629]; GSTP1 (BioGRID) [PMID 31536960]; HDHD3 (BioGRID) [PMID 31536960]; HEXIM1 (BioGRID) [PMID 29845934]; HINT2 (BioGRID) [PMID 31536960]; HMGB2 (IntAct/BioGRID) [PMID 29721183]; HSD3B7 (BioGRID) [PMID 34079125]; HSPA8 (BioGRID) [PMID 32687490]; HTT (IntAct) [PMID 32814053]; HYPK (BioGRID) [PMID 23272104]; IDH2 (BioGRID) [PMID 31536960]; INSIG2 (BioGRID) [PMID 32322062].
ARCN1 interacts with INSR (IntAct/BioGRID) [PMID 35384245]; ITGA4 (BioGRID) [PMID 22623428]; JUN (IntAct) [PMID 25609649]; JUP (BioGRID) [PMID 27684187]; KEAP1 (IntAct/BioGRID) [PMID 19615732]; KLC1 (BioGRID) [PMID 22863883]; LBHD1 (IntAct/BioGRID) [PMID 32296183]; LMBR1L (BioGRID) [PMID 31073040]; LNPK (BioGRID) [PMID 27716508]; LRRK2 (IntAct) [PMID 31046837]; MAPT (IntAct) [PMID 35063084]; MATR3 (BioGRID) [PMID 35831314]; MCM2 (BioGRID) [PMID 25963833, 35831314]; MCM6 (BioGRID) [PMID 35831314]; MKI67 (IntAct/BioGRID) [PMID 26949251]; MSN (BioGRID) [PMID 35831314]; MUSK (IntAct/BioGRID) [PMID 35384245]; MYC (IntAct/BioGRID) [PMID 17353931, 29467282]; NAA40 (BioGRID) [PMID 33916271]; NCAPG (BioGRID) [PMID 35831314]; NCF1 (IntAct/BioGRID) [PMID 30833792]; NDUFAB1 (BioGRID) [PMID 31536960]; NFX1 (BioGRID) [PMID 31059266]; NHLRC2 (BioGRID) [PMID 31594818]; NIN (BioGRID) [PMID 28718761].
ARCN1 interacts with NOB1 (BioGRID) [PMID 26344197]; NOLC1 (BioGRID) [PMID 35271311]; NR2C2 (BioGRID) [PMID 30463901]; NTRK1 (IntAct/BioGRID) [PMID 25921289, 35384245]; NTRK3 (IntAct/BioGRID) [PMID 35384245]; NUDCD1 (IntAct/BioGRID) [PMID 25036637, 29021621]; OTUB1 (IntAct/BioGRID) [PMID 26752685]; P2RY6 (IntAct/BioGRID) [PMID 30833792]; PAN2 (IntAct/BioGRID) [PMID 19615732]; PARK7 (BioGRID) [PMID 31536960]; PDE4B (BioGRID) [PMID 34039624]; PDP1 (BioGRID) [PMID 31536960]; PGM1 (BioGRID) [PMID 31536960]; PHLDA3 (IntAct) [PMID 17353931]; PINK1 (BioGRID) [PMID 31300519]; PLEKHA4 (BioGRID) [PMID 31091453]; POMK (IntAct/BioGRID) [PMID 32707033]; PPA2 (BioGRID) [PMID 31536960]; PPM1G (BioGRID) [PMID 35271311]; PPP4R3A (BioGRID) [PMID 22863883]; PRDX6 (BioGRID) [PMID 31536960]; PRKCB (IntAct/BioGRID) [PMID 31980649]; PRKN (BioGRID) [PMID 35256949, 35509820]; PSMA4 (BioGRID) [PMID 35831314]; PSMD3 (BioGRID) [PMID 35831314].
ARCN1 interacts with PTBP3 (IntAct) [PMID 22575643]; PUF60 (BioGRID) [PMID 35831314]; PXMP2 (BioGRID) [PMID 34079125]; RAB9A (BioGRID) [PMID 34079125]; RAF1 (BioGRID) [PMID 36244648]; RBM39 (BioGRID) [PMID 28302793]; RHBDD1 (BioGRID) [PMID 31177093]; RHOG (IntAct) [PMID 33513601]; RIOK1 (BioGRID) [PMID 21081503]; RMC1 (IntAct/BioGRID) [PMID 33144569]; RNF123 (BioGRID) [PMID 29676528]; RNF181 (BioGRID) [PMID 29511261]; RNF2 (BioGRID) [PMID 24457600]; ROR2 (IntAct/BioGRID) [PMID 35384245]; ROS1 (IntAct/BioGRID) [PMID 35384245]; SACM1L (IntAct) [PMID 14527956]; SCYL1 (BioGRID) [PMID 30631079, 35271311]; SCYL3 (IntAct/BioGRID) [PMID 32707033]; SEC61B (BioGRID) [PMID 33961781, 34079125]; SF3B1 (BioGRID) [PMID 26344197]; SLC15A3 (IntAct/BioGRID) [PMID 30833792]; SNRK (IntAct/BioGRID) [PMID 32707033]; SNW1 (IntAct/BioGRID) [PMID 20467437, 35831314]; SOD1 (BioGRID) [PMID 31536960]; SPTLC1 (BioGRID) [PMID 35271311].
ARCN1 interacts with SRPK1 (BioGRID) [PMID 35831314]; STAU1 (BioGRID) [PMID 30948266]; STIP1 (BioGRID) [PMID 33239621]; STYK1 (IntAct/BioGRID) [PMID 35384245]; TES (BioGRID) [PMID 28378594]; TGOLN2 (IntAct/BioGRID) [PMID 29568061]; TIPARP (BioGRID) [PMID 35439318]; TLE3 (BioGRID) [PMID 22863883]; TMED10 (IntAct/BioGRID) [PMID 9472029, 9751720]; TMED9 (IntAct) [PMID 9472029]; TMEM17 (IntAct/BioGRID) [PMID 26638075]; TMEM216 (IntAct/BioGRID) [PMID 26638075]; TMEM41B (BioGRID) [PMID 30352685]; TMOD3 (BioGRID) [PMID 35831314]; TMT1A (BioGRID) [PMID 34079125]; TPI1 (BioGRID) [PMID 31536960]; TRIM23 (BioGRID) [PMID 35844135]; TRIM28 (BioGRID) [PMID 29955894]; TRIM67 (BioGRID) [PMID 36215168]; TSC22D1 (IntAct) [PMID 17353931]; TXN (BioGRID) [PMID 35831314]; UBC (BioGRID) [PMID 16196087]; UBE2M (BioGRID) [PMID 28581483]; UNC93B1 (IntAct/BioGRID) [PMID 30833792]; USP14 (BioGRID) [PMID 30425250].
ARCN1 interacts with VAPA (BioGRID) [PMID 35271311]; VCAM1 (IntAct) [PMID 22623428]; VIM (BioGRID) [PMID 34079125]; VIRMA (BioGRID) [PMID 29507755]; WBP2 (BioGRID) [PMID 27578003]; WDR5 (BioGRID) [PMID 33022573]; XPO1 (BioGRID) [PMID 26673895]; ZFPL1 (BioGRID) [PMID 34079125]; ZNF598 (BioGRID) [PMID 28685749]; ZRANB1 (BioGRID) [PMID 35944360].
ARCN1 is in a complex with COPA (IntAct) [PMID 14681455, 14729954, 17360540, 33378371]; COPB1 (IntAct) [PMID 14681455, 14729954, 17360540, 33378371]; COPB2 (IntAct) [PMID 14681455, 14729954, 17360540, 33378371]; COPE (IntAct) [PMID 14681455, 14729954, 17360540, 33378371]; COPG1 (IntAct) [PMID 14681455, 14729954, 17360540, 33378371]; COPG2 (IntAct) [PMID 14681455, 14729954, 17360540, 33378371]; COPZ1 (IntAct) [PMID 14681455, 14729954, 17360540, 33378371]; COPZ2 (IntAct) [PMID 14681455, 14729954, 17360540, 33378371].